microRNA set: endothelial cell apoptotic process
Species: Homo sapiens
Database: miEAA, miRPathDB GO Biological process mature

microRNAs (12):
- hsa-miR-429
- hsa-miR-29b-3p
- hsa-miR-200b-3p
- hsa-miR-29a-3p
- hsa-miR-21-5p
- hsa-miR-548c-3p
- hsa-miR-126-3p
- hsa-miR-302b-5p
- hsa-miR-143-3p
- hsa-miR-200c-3p
- hsa-miR-302d-5p
- hsa-miR-182-5p
